GO term: apolipoprotein A-I receptor activity
Species: Homo sapiens
Database: Gene Ontology annotations
Description: Combining with an apolipoprotein A-I receptor ligand and transmitting the signal from one side of the membrane to the other to initiate a change in cell activity.
Identifier: GO:0034188
Parent terms: is a transmembrane signaling receptor activity; is a apolipoprotein receptor activity
Aspect: molecular function
Evidence codes: IBA biological aspect of ancestor; IDA direct assay; IEA electronic annotation

Genes annotated directly (2):
- ABCA1 (ATP binding cassette subfamily A member 1): enables, IDA PMID:16443932
- ABCA7 (ATP binding cassette subfamily A member 7): enables, IDA PMID:14570867; IBA; IEA
